Meckel syndrome, type 5
Homo sapiens, GenCC gene-disease validity submissions

Identifier: MONDO:0012695

Genes (1):
- RPGRIP1L (RPGRIP1 like): definitive (autosomal recessive, G2P) PMID:17558407 PMID:17558409
